Organism: Canis lupus familiaris
Source: Gene Ontology annotations
Aspect: cellular component
Evidence codes: IBA biological aspect of ancestor; IDA direct assay; IEA electronic annotation; ISS sequence or structural similarity

Genes annotated directly (10):
- APOE (apolipoprotein E): located in, ISS; IEA
- BGLAP (bone gamma-carboxyglutamate protein): located in, IDA PMID:8101026; IDA PMID:8218200
- EPYC (epiphycan): is active in, IBA; IEA | located in, IEA
- MMP2: is active in, IEA | located in, IEA
- MMP9: is active in, IEA | located in, IEA
- OPTC (opticin): is active in, IBA | located in, IEA; ISS
- SFRP2 (secreted frizzled related protein 2): located in, IDA PMID:14709558
- VWF (von Willebrand factor): is active in, IBA | located in, IEA; ISS
- ZP2 (zona pellucida glycoprotein 2): located in, IEA; ISS
- ZP3 (zona pellucida glycoprotein 3): located in, IEA; ISS

Genes annotated directly: is active in, IBA | located in, IEA (89):
ADAMTS1, ADAMTS10, ADAMTS12, ADAMTS13, ADAMTS14, ADAMTS16, ADAMTS19, ADAMTS2, ADAMTS20, ADAMTS4, ADAMTS5, ADAMTS6, ADAMTS7, ADAMTS8, ADAMTS9, ADAMTSL1, ADAMTSL2, ADAMTSL4, ADAMTSL5, AHSG, CCBE1, CCN1, CCN4, CCN5, CCN6,
COL17A1, COL19A1, COL1A1, COL1A2, COL26A1, COL28A1, COL3A1, COL4A1, COL4A2, COL4A3, COL4A4, COL4A5, COL5A1, COL5A2, COL6A2, COL8A2, COL9A1, COMP, ECM2, EMILIN1, ENAM, FBLN1, FBLN5, FBLN7, FBN1,
GFOD2, GPC1, GPC2, GPC4, GPC6, HPSE, HPSE2, LOC100855904, LOC102154527, LOX, LTBP1, LTBP3, MATN1, MATN3, MFAP4, MGP, MMRN2, MUC2, OGN, OTOG, OTOGL, PCSK6, RARRES2, SPON1, SPON2,
SSC5D, SSPO, TECTA, TGFBI, THBS1, THBS2, THBS4, TIMP1, TIMP2, TIMP3, UCMA, VTN, VWA1, ZAN

Genes annotated directly: located in, IEA (120):
- A0A8I3N312
- A0A8I3PF06
- A0A8I3PJM9
- A0A8I3RUM3
- ACAN (aggrecan)
- ADAMTS15 (ADAM metallopeptidase with thrombospondin type 1 motif 15)
- ADAMTS17 (ADAM metallopeptidase with thrombospondin type 1 motif 17)
- ADAMTS18 (ADAM metallopeptidase with thrombospondin type 1 motif 18)
- ADAMTS3 (ADAM metallopeptidase with thrombospondin type 1 motif 3)
- AGRN (agrin)
- ALPL (alkaline phosphatase, biomineralization associated)
- AMELX (amelogenin X-linked)
- AMTN (amelotin)
- ASPN (asporin)
- BCAN (brevican)
- BGN (biglycan)
- CANT1 (calcium activated nucleotidase 1)
- CCDC80 (coiled-coil domain containing 80)
- CCN2 (cellular communication network factor 2)
- CCN3 (cellular communication network factor 3)
- CD248 (CD248 molecule)
- CILP (cartilage intermediate layer protein)
- CLIC3 (chloride intracellular channel 3)
- COCH (cochlin)
- COL11A1 (collagen type XI alpha 1 chain)
- COL15A1 (collagen type XV alpha 1 chain)
- COL16A1 (collagen type XVI alpha 1 chain)
- COL22A1 (collagen type XXII alpha 1 chain)
- COL2A1 (collagen type II alpha 1 chain)
- COL4A6 (collagen type IV alpha 6 chain)
- COL6A1 (collagen type VI alpha 1 chain)
- COL6A3 (collagen type VI alpha 3 chain)
- COL9A2 (collagen type IX alpha 2 chain)
- CPZ (carboxypeptidase Z)
- CRISPLD2 (cysteine rich secretory protein LCCL domain containing 2)
- DMP1
- DPT (dermatopontin)
- EFEMP1
- EGFL6 (EGF like domain multiple 6)
- ELN (elastin)
- FGF1 (fibroblast growth factor 1)
- FMOD (fibromodulin)
- FN1 (fibronectin 1)
- FRRS1 (ferric chelate reductase 1)
- GLG1 (golgi glycoprotein 1)
- GP6 (glycoprotein VI platelet)
- GPC3 (glypican 3)
- GPC5 (glypican 5)
- GPLD1 (glycosylphosphatidylinositol specific phospholipase D1)
- HAPLN1 (hyaluronan and proteoglycan link protein 1)
- HAPLN2 (hyaluronan and proteoglycan link protein 2)
- HMCN1 (hemicentin 1)
- IHH (Indian hedgehog signaling molecule)
- KAZALD1 (Kazal type serine peptidase inhibitor domain 1)
- LAMA1 (laminin subunit alpha 1)
- LOC119868741 (amelogenin, X isoform-like)
- LOC119876866 (chromosome 12 C6orf15 homolog)
- LRRN1 (leucine rich repeat neuronal 1)
- LTBP4 (latent transforming growth factor beta binding protein 4)
- LUM (lumican)
- MARCO (macrophage receptor with collagenous structure)
- MEPE
- MMP1
- MMP11
- MMP12
- MMP13
- MMP14
- MMP15
- MMP16
- MMP17
- MMP19
- MMP20
- MMP21
- MMP23
- MMP24
- MMP25
- MMP26
- MMP27
- MMP28
- MMP3
- MMP7
- MMP8
- MMRN1 (multimerin 1)
- NDNF (neuron derived neurotrophic factor)
- NEPN (nephrocan)
- NID1 (nidogen 1)
- NID2 (nidogen 2)
- OLFML2A (olfactomedin like 2A)
- OLFML2B (olfactomedin like 2B)
- OMD (osteomodulin)
- PAPLN (papilin, proteoglycan like sulfated glycoprotein)
- PODNL1 (podocan like 1)
- POSTN (periostin)
- PXDN (peroxidasin)
- RELL2 (RELT like 2)
- RELN (reelin)
- SERPINE1 (serpin family E member 1)
- SFRP1 (secreted frizzled related protein 1)
- SH3GL3 (SH3 domain containing GRB2 like 3, endophilin A3)
- SMOC2 (SPARC related modular calcium binding 2)
- SNED1 (sushi, nidogen and EGF like domains 1)
- SPARCL1 (SPARC like 1)
- TFIP11 (tuftelin interacting protein 11)
- TGFB1 (transforming growth factor beta 1)
- TGFB2 (transforming growth factor beta 2)
- TGFB3 (transforming growth factor beta 3)
- TGM2 (transglutaminase 2)
- THSD4 (thrombospondin type 1 domain containing 4)
- TIMP4 (TIMP metallopeptidase inhibitor 4)
- TNC (tenascin C)
- TNFRSF11B (TNF receptor superfamily member 11b)
- TNN (tenascin N)
- TRIL (TLR4 interactor with leucine rich repeats)
- VIT (vitrin)
- VWC2 (von Willebrand factor C domain containing 2)
- WNT11 (Wnt family member 11)
- WNT2 (Wnt family member 2)
- WNT5A (Wnt family member 5A)
- WNT5B (Wnt family member 5B)
- WNT6 (Wnt family member 6)

Genes annotated directly: is active in, IBA (51):
- PLOD2 (procollagen-lysine,2-oxoglutarate 5-dioxygenase 2)
- COL5A3 (collagen type V alpha 3 chain)
- MATN4 (matrilin 4)
- FCN2 (ficolin 2)
- COL21A1 (collagen type XXI alpha 1 chain)
- ANGPTL3 (angiopoietin like 3)
- COL10A1 (collagen type X alpha 1 chain)
- LGALS3 (galectin 3)
- ANGPTL7 (angiopoietin like 7)
- SPOCK2 (SPARC (osteonectin), cwcv and kazal like domains proteoglycan 2)
- LOC610614 (collagen alpha-4(VI) chain-like)
- ANGPTL5 (angiopoietin like 5)
- THBS3 (thrombospondin 3)
- LOXL1 (lysyl oxidase like 1)
- EMILIN2 (elastin microfibril interfacer 2)
- F2 (coagulation factor II, thrombin)
- A0A8I3Q4X1
- FGB (fibrinogen beta chain)
- ANGPT4 (angiopoietin 4)
- COL6A6 (collagen type VI alpha 6 chain)
- ANGPT1 (angiopoietin 1)
- FREM2
- FBN3 (fibrillin 3)
- FGL2 (fibrinogen like 2)
- COL8A1 (collagen type VIII alpha 1 chain)
- COL23A1 (collagen type XXIII alpha 1 chain)
- COL18A1 (collagen type XVIII alpha 1 chain)
- MATN2 (matrilin 2)
- NYX (nyctalopin)
- LOC607055 (angiopoietin-related protein 5-like)
- FGL1 (fibrinogen like 1)
- EFEMP2
- A0A8I3NDT6
- ANGPTL6 (angiopoietin like 6)
- COL27A1 (collagen type XXVII alpha 1 chain)
- PRG4 (proteoglycan 4)
- LTBP2 (latent transforming growth factor beta binding protein 2)
- ANGPTL2 (angiopoietin like 2)
- BMPER (BMP binding endothelial regulator)
- SPOCK1 (SPARC (osteonectin), cwcv and kazal like domains proteoglycan 1)
- SPOCK3 (SPARC (osteonectin), cwcv and kazal like domains proteoglycan 3)
- FIBCD1 (fibrinogen C domain containing 1)
- FBN2 (fibrillin 2)
- ANGPT2 (angiopoietin 2)
- LOXL4 (lysyl oxidase like 4)
- SCARA3 (scavenger receptor class A member 3)
- TNR (tenascin R)
- FRAS1
- COL6A5 (collagen type VI alpha 5 chain)
- HTRA1 (HtrA serine peptidase 1)
- ANGPTL4 (angiopoietin like 4)

Further genes annotated to more specific terms (54):
- ZP4 (zona pellucida glycoprotein 4)
- NTN1 (netrin 1)
- LAMA2 (laminin subunit alpha 2)
- CASK (calcium/calmodulin dependent serine protein kinase)
- SMOC1 (SPARC related modular calcium binding 1)
- ADGRE2 (adhesion G protein-coupled receptor E2)
- COL13A1 (collagen type XIII alpha 1 chain)
- LAMB4 (laminin subunit beta 4)
- NTN5 (netrin 5)
- SPARC (secreted protein acidic and cysteine rich)
- DLG1 (discs large MAGUK scaffold protein 1)
- LAMA4 (laminin subunit alpha 4)
- LOC100687983 (annexin A2-like)
- VWA2 (von Willebrand factor A domain containing 2)
- COL24A1 (collagen type XXIV alpha 1 chain)
- LAMB2 (laminin subunit beta 2)
- LAMC3 (laminin subunit gamma 3)
- LAMA3 (laminin subunit alpha 3)
- COL14A1 (collagen type XIV alpha 1 chain)
- LAMB3 (laminin subunit beta 3)
- ACHE (acetylcholinesterase)
- COL20A1 (collagen type XX alpha 1 chain)
- LOXL2 (lysyl oxidase like 2)
- CRELD1 (cysteine rich with EGF like domains 1)
- COL12A1 (collagen type XII alpha 1 chain)
- TSKU (tsukushi, small leucine rich proteoglycan)
- NELL1 (neural EGFL like 1)
- HAPLN4 (hyaluronan and proteoglycan link protein 4)
- FREM1
- HSPG2 (heparan sulfate proteoglycan 2)
- COL9A3 (collagen type IX alpha 3 chain)
- LAMC1 (laminin subunit gamma 1)
- LAMC2 (laminin subunit gamma 2)
- LAMB1 (laminin subunit beta 1)
- MFAP5 (microfibril associated protein 5)
- CD151 (CD151 molecule)
- IMPG2
- RTBDN (retbindin)
- EMILIN3 (elastin microfibril interfacer 3)
- IMPG1
- P3H2 (prolyl 3-hydroxylase 2)
- RBP3 (retinol binding protein 3)
- PODN (podocan)
- FBLN2 (fibulin 2)
- NTN4 (netrin 4)
- NCAN (neurocan)
- ANXA2 (annexin A2)
- MFAP2 (microfibril associated protein 2)
- ENTPD1 (ectonucleoside triphosphate diphosphohydrolase 1)
- TINAG (tubulointerstitial nephritis antigen)
- VCAN (versican)
- DAG1 (dystroglycan 1)
- ENTPD2 (ectonucleoside triphosphate diphosphohydrolase 2)
- NTN3 (netrin 3)

GO term: extracellular matrix
A structure lying external to one or more cells, which provides structural support, biochemical or biomechanical cues for cells or tissues.
Identifier: GO:0031012
Synonyms: proteinaceous extracellular matrix
Parent terms: is a external encapsulating structure
Child terms with annotated genes: basement membrane (78); interstitial matrix (73); network-forming collagen trimer (8); specialized extracellular matrix (16); basement membrane/interstitial matrix interface (7)
